Term: histidine metabolism disease
Species: Homo sapiens
Database: DISEASES (Jensen lab), knowledge channel; confidence from 1 to 5
Description: An amino acid metabolic disorder that involves deficiency in histidine.
Identifier: DOID:9265
Synonyms: disturbances of histidine metabolism
Parent terms: is a amino acid metabolic disorder
Child terms with annotated genes: histidinemia (1)

Genes annotated directly (1):
- HAL (histidine ammonia-lyase): confidence 5, MedlinePlus
